PMC6889404 F1
Homo sapiens, Enrichr library PFOCR Pathways 2023

Study: PMC6889404
Set type: genes read from a pathway figure of a published paper
Resource: https://pfocr.wikipathways.org/

Genes (19):
IFI213, IFI203, HNRNPA2B1, MNDAL, IFI209, IRF3, IFI214, JMJD6, IFI206, IFI208, IFI207, IFI205, FTO, TBK1, IFI16, CGAS, IFI211, IFI203-PS, IFI204
